hereditary spastic paraplegia 13
Homo sapiens, Rat Genome Database disease ontology annotations

A hereditary spastic paraplegia that is characterized by a pure form of the disease with late onset and has material basis in mutation in the HSPD1 gene on chromosome 2q33.

Identifier: DOID:0110766
Synonyms: autosomal dominant spastic paraplegia 13; SPG13
Parent terms: is a autosomal dominant disease; is a hereditary spastic paraplegia
Evidence codes: EXP inferred from experiment; IAGP association of genotype and phenotype; ISO sequence orthology; ISS sequence or structural similarity

Genes annotated directly (1):
- HSPD1 (heat shock protein family D (Hsp60) member 1): EXP from CTD PMID:18571143; IAGP from ClinVar; IAGP from OMIM; 9 more
